Organism: Homo sapiens
Source: Harmonizome dataset HMDB Metabolites of Enzymes
Set type: metabolite
Association: protein-metabolite associations by manual literature curation
Measurement: association by literature curation

Genes (34):
APOA1, APOA4, APOA5, APOB, APOC3, APOE, CD36, CEL, CES1, CETP, CPT1A, CPT1B, CPT2, DGAT1, DGAT2, LIPA, LIPC, LIPE, LIPF, LIPG, LPL, MGLL, MOGAT1, MOGAT2, MOGAT3,
MTTP, P4HB, PLB1, PNLIP, PNLIPRP1, PNLIPRP2, PNPLA3, PNPLA4, SLC27A1

Gene list: TG(20:0/20:2n6/22:1(13Z))
Link: http://www.hmdb.ca/metabolites/HMDB45928
